Organism: Homo sapiens
Source: Harmonizome dataset NURSA Protein Complexes
Set type: protein complex
Association: protein-protein complex associations by identification of protein in complex recovered using IP-MS
Measurement: protein complex by immuno-precipitation followed by mass spectrometry

Genes (63):
- ACTG1 (actin gamma 1)
- DDX17 (DEAD-box helicase 17)
- DDX21 (DExD-box helicase 21)
- DDX5 (DEAD-box helicase 5)
- DLST (dihydrolipoamide S-succinyltransferase)
- DSP (desmoplakin)
- EEF1A1 (eukaryotic translation elongation factor 1 alpha 1)
- EEF1A2 (eukaryotic translation elongation factor 1 alpha 2)
- EEF1B2 (eukaryotic translation elongation factor 1 beta 2)
- EEF1D (eukaryotic translation elongation factor 1 delta)
- EEF1G (eukaryotic translation elongation factor 1 gamma)
- EXOSC10 (exosome component 10)
- EXOSC2 (exosome component 2)
- EXOSC6 (exosome component 6)
- EXOSC9 (exosome component 9)
- FLNA (filamin A)
- GATAD2B (GATA zinc finger domain containing 2B)
- H2AC7 (H2A clustered histone 7)
- HCFC1 (host cell factor C1)
- HDAC1 (histone deacetylase 1)
- HNRNPR (heterogeneous nuclear ribonucleoprotein R)
- HNRNPU (heterogeneous nuclear ribonucleoprotein U)
- HSD17B4 (hydroxysteroid 17-beta dehydrogenase 4)
- HSPA1B (heat shock protein family A (Hsp70) member 1B)
- HSPA5 (heat shock protein family A (Hsp70) member 5)
- HSPA6 (heat shock protein family A (Hsp70) member 6)
- HSPA8 (heat shock protein family A (Hsp70) member 8)
- HSPB1 (heat shock protein family B (small) member 1)
- LCN1 (lipocalin 1)
- LMNA (lamin A/C)
- LYZ (lysozyme)
- MAP6 (microtubule associated protein 6)
- MYH9 (myosin heavy chain 9)
- NAT10 (N-acetyltransferase 10)
- NUCLEOLIN (nucleolin multifunctional protein)
- NUMA1 (nuclear mitotic apparatus protein 1)
- PCMT1 (protein-L-isoaspartate (D-aspartate) O-methyltransferase)
- POLR2E (RNA polymerase II, I and III subunit E)
- RBBP7 (RB binding protein 7, chromatin remodeling factor)
- RPL11 (ribosomal protein L11)
- RPL14 (ribosomal protein L14)
- RPL7 (ribosomal protein L7)
- RPL8 (ribosomal protein L8)
- RPS3 (ribosomal protein S3)
- RPSA (ribosomal protein SA)
- SCGB1D1 (secretoglobin family 1D member 1)
- SF3A1 (splicing factor 3a subunit 1)
- SF3B3 (splicing factor 3b subunit 3)
- SMARCC2 (SWI/SNF related BAF chromatin remodeling complex subunit C2)
- SPECC1L (sperm antigen with calponin homology and coiled-coil domains 1 like)
- TARDBP (TAR DNA binding protein)
- THAP12 (THAP domain containing 12)
- TOP2A (DNA topoisomerase II alpha)
- TOP2B (DNA topoisomerase II beta)
- TUBA1C (tubulin alpha 1c)
- TUBA3E (tubulin alpha 3e)
- TUBB (tubulin beta class I)
- TUBB2A (tubulin beta 2A class IIa)
- TUBB4B (tubulin beta 4B class IVb)
- TUBB6 (tubulin beta 6 class V)
- UBQLN4 (ubiquilin 4)
- VIM (vimentin)
- ZNF574 (zinc finger protein 574)

Gene list: BL7007 (ZNF574)
